Saccoglossus kowalevskii: curated Gene Ontology annotations
Source: UniProt-GOA
Evidence codes: IDA direct assay; ISS sequence or structural similarity

ATP hydrolysis activity (molecular function, GO:0016887)
- O18499 (Actin-1): enables, ISS
- O18500 (Actin-2): enables, ISS

hydro-lyase activity (molecular function, GO:0016836)
- l3hypdh (Trans-L-3-hydroxyproline dehydratase): enables, IDA PMID:22528483

proline racemase activity (molecular function, GO:0018112)
- l3hypdh: NOT enables, IDA PMID:22528483
